# Gaucher's disease type I

Organism: Rattus norvegicus
Source: Rat Genome Database disease ontology annotations
Evidence codes: ISO sequence orthology; ISS sequence or structural similarity

A Gaucher's disease characterized by absence of primary central nervous system involvement that has material basis homozygous or compound heterozygous mutation in the GBA1 gene on chromosome 1q22.

Genes annotated directly (3):
- Ttn (titin): ISO from ClinVar PMID:25741868
- Gba1 (glucosylceramidase beta 1): ISO from ClinVar PMID:10079102; ISS from MouseDO | susceptibility, ISO from OMIM
- Msh6 (mutS homolog 6): ISO from ClinVar PMID:22493294

Identifier: DOID:0110957
Synonyms: Gaucher's disease, type 1; Gaucher disease, noncerebral juvenile; Gaucher disease, non neuronopathic form; Gaucher disease type 1; Gaucher disease, type I; GD1
Parent terms: is a Gaucher's disease
